autosomal dominant nonsyndromic deafness 36
Homo sapiens, Alliance of Genome Resources disease annotations

An autosomal dominant nonsyndromic deafness that is characterized by postlingual onset with flat or gently downsloping audioprofiles and has material basis in mutation in the TMC1 gene on chromosome 9q21.

Identifier: DOID:0110563
Synonyms: autosomal dominant deafness 36; autosomal dominant nonsyndromic hearing loss 36; DFNA36
Parent terms: is a autosomal dominant nonsyndromic deafness
Evidence codes: IAGP association of genotype and phenotype; IEA electronic annotation

Associated genes (1):
- TMC1 (transmembrane channel like 1): implicated via orthology, IEA based on Tmc1 (Mmu) | implicated, IAGP
